microRNA set: Nephron tubule epithelial cell
Species: Homo sapiens
Database: miEAA, Published cell specific mature

microRNAs (4):
hsa-miR-30c-5p, hsa-miR-1267, hsa-miR-196b-5p, hsa-miR-561-5p
